endocardial cushion morphogenesis (GO:0003203)
Rattus norvegicus, miEAA, GO Annotations indirect mature

microRNAs (14):
rno-miR-34a-3p, rno-miR-30b-5p, rno-miR-382-5p, rno-miR-208a-3p, rno-miR-130a-3p, rno-miR-30c-5p, rno-miR-30e-5p, rno-miR-30a-5p, rno-miR-290, rno-miR-203a-3p, rno-miR-31a-5p, rno-miR-34a-5p, rno-miR-101a-3p, rno-miR-200a-3p
